GO term: insulin receptor signaling pathway
Species: Caenorhabditis elegans
Database: Gene Ontology annotations
Description: The series of molecular signals generated as a consequence of the insulin receptor binding to insulin.
Identifier: GO:0008286
Synonyms: insulin receptor signalling pathway
Parent terms: is a cell surface receptor protein tyrosine kinase signaling pathway; part of cellular response to insulin stimulus
Aspect: biological process
Evidence codes: IBA biological aspect of ancestor; IDA direct assay; IEA electronic annotation; IGI genetic interaction; IMP mutant phenotype; ISS sequence or structural similarity; TAS traceable author statement

Genes annotated directly (15):
- aap-1 (SH2 domain-containing protein): involved in, IGI with age-1 PMID:12393910; IGI with daf-2 PMID:12393910; IMP PMID:12393910; IBA
- akt-1 (Serine/threonine-protein kinase akt-1): involved in, IMP PMID:9716402; IBA; IEA
- akt-2 (Serine/threonine-protein kinase akt-2): involved in, IMP PMID:9716402; IBA; IEA
- daf-16 (Forkhead box protein O): involved in, IDA PMID:11124266; TAS PMID:11747821; IEA
- daf-2 (Insulin-like receptor subunit beta;Protein kinase domain-containing protein;receptor protein-tyrosine kinase): involved in, IBA; ISS PMID:9252323
- daf-28 (uncharacterized protein): involved in, IMP PMID:12654727
- dao-5 (Nucleolar protein dao-5): involved in, IGI with daf-2 PMID:11743719
- egl-4 (cGMP-dependent protein kinase;cGMP-dependent protein kinase egl-4): involved in, IGI with daf-16 PMID:12571101
- ins-35 (INSulin related): involved in, IMP PMID:26838180
- ins-6 (putative insulin-like peptide beta-type 5): involved in, IDA PMID:12654724
- mxl-3 (Protein mxl-3): acts upstream of positive effect, IMP (part of response to food; occurs in intestine) PMID:27487365
- pdk-1 (3-phosphoinositide-dependent protein kinase 1): involved in, IBA
- sgk-1 (Serine/threonine-protein kinase sgk-1): involved in, IGI with age-1 PMID:15068796
- unc-64 (Syntaxin-1A homolog): involved in, IMP PMID:10377425
- W04B5.5 (non-specific serine/threonine protein kinase): involved in, IBA
